SP100 (SP100 nuclear body protein)
Homo sapiens, ChEA3 tissue library, heart

Content: genes co-expressed with the factor in samples of this tissue

Co-expressed genes (300):
BTN3A3, IRAK4, SETD7, EPAS1, TGOLN2, CASP4, IFNAR1, GBP3, CYLD, TRIM38, ATP2C1, RAB29, STS, CARD6, SWAP70, APBB2, PALM2AKAP2, HFE, RAB3GAP1, EOGT, TEP1, CALHM5, WSB2, FAM120A, REXO2,
PARP9, TAOK3, CD59, MFSD1, WDR47, RIGI, ZHX3, CLIP4, NIPAL2, ZNF25, TRIM4, CMAHP, PRRX1, ZNFX1, APOL1, RAB30, PIGK, SGK1, KCTD18, MET, TANK, EPB41L2, NLRC5, ACO1, USP40,
CRK, FLI1, MAN2B2, SP140L, SLFN11, TBK1, RRM2B, GLTP, GBP1, ERAP2, FAM177A1, SAMD8, SNX19, ENDOD1, HEATR5A, C6orf89, PICALM, RNF6, WIPI1, SCARB2, MBP, OSGIN2, ABI3BP, BLZF1, LTBR,
IL10RB, ME1, PRR16, ZMPSTE24, TLR4, SCPEP1, SYNJ2, SNX9, EGFR, DDR2, CDH13, TDRD7, CLIP1, RNASEL, JAK1, APOL2, SEMA3C, STXBP3, RETSAT, CNST, SECISBP2L, DYNC1LI2, FAS, MSN, NEGR1,
NDEL1, PID1, LINC02693, LAMP2, USP53, UBE3C, RNF13, BACE2, NMI, STAT2, MAP1A, CREBL2, CHMP3, CYP4V2, ITGAV, IKBKB, GBP2, PCDHGA12, SLC16A4, CTSO, MVP, CNRIP1, TMEM43, FNDC3B, ERLEC1,
BCAR3, TLR1, PCDHGB5, CAVIN1, HEG1, SPIRE1, DYNLT3, RAPH1, SEC22C, ACVR1, ALPK1, RBM43, RECQL, BTBD19, SQOR, NMT2, KLF7, CSGALNACT2, ATP10D, ADAM9, CPQ, ERCC5, TSLIG3A, MBNL2, DNAJC3,
ANKIB1, GIT2, RWDD2B, PRRG1, CPNE8, CNEP1R1, IQGAP1, BTN3A1, SERINC1, ARHGAP25, ZHX1, HEXB, PNPO, CCDC170, PRKCA, GOLGA2, CYTH3, NEK7, PCDHGA4, LMO7, TLR6, HGSNAT, TRIM34, FHIP2A, ATL3,
GNG12, SLC66A3, OPTN, ESYT2, DDX60L, RAB22A, EHD2, MDFIC, RP11-33O4.2, DHX58, NIPAL3, BMAL1, RAB11FIP5, STX7, BHLHE41, DSTNP1, TAPBP, HRH1, PLBD2, LY96, NTN4, SPESP1, ATP8B1, RP11-686D22.7, SPAG9,
LDLRAP1, LIPA, TMBIM1, NFASC, PCYOX1, RP11-686D22.3, RASA1, RNF135, MILR1, SH3RF1, ASAP2, PURA, VAMP7, RNF11, FBLN5, STK38, ITGB1, TRIM22, MCFD2, TCTA, VAMP3, TMEM131, PARP14, TIMP3, LATS2,
SLC25A43, SMPD1, EPDR1, LMBRD2, DSTYK, TEX2, ZBTB38, GCLM, COL4A4, NPR2, SFXN3, RUNX1, PARD3B, SUSD6, GLT8D2, CDC50A, CRACR2A, CPT1A, ZFP28, SGMS2, KDSR, GOLGA1, TACC1, NXPE3, DPYD,
IFIT3, PKD2, MYOF, IFI16, GTF2H1, CRIM1, TBC1D9, VTI1B, ELF1, C1GALT1C1, STAT1, PLEKHM1, ARHGAP21, FILIP1L, ZFYVE28, PLA2R1, WASHC4, NCAM2, GLIS3, TAPT1, ABHD15, CTBS, RP11-927P21.5, KLHL5, SLC15A4,
LPCAT2, TEX261, PLSCR4, FKBP9, KIRREL3, BECN1, SLC22A15, SLFN12, ZC3H7A, JKAMP, ATF6, ZMAT3, MBD2, CYBRD1, TBC1D20, LTBP2, OSMR, LIMA1, NFIX, SLC66A1LP, TTC13, BICD2, AC098614.2, SHFL, FEZ1
